Organism: Gallus gallus
Source: Gene Ontology annotations
Aspect: biological process
Evidence codes: IEA electronic annotation

Genes annotated directly (1):
- OPN5 (opsin 5): involved in, IEA

GO term: phototransduction, UV
The sequence of reactions within a cell required to convert absorbed photons from UV light into a molecular signal; ultraviolet radiation is electromagnetic radiation with a wavelength in the range of 10 to 400 nanometers.
Identifier: GO:0007604
Synonyms: phototransduction, ultraviolet light; phototransduction, ultraviolet radiation; phototransduction, UV light; phototransduction, UV radiation
Parent terms: is a phototransduction; is a detection of UV; is a cellular response to UV
